# PMC4581295 F2

Organism: Homo sapiens
Source: Enrichr library PFOCR Pathways 2023
Set type: genes read from a pathway figure of a published paper
Resource: https://pfocr.wikipathways.org/

Genes (15):
- SMAD5 (SMAD family member 5)
- BMP4 (bone morphogenetic protein 4)
- BMP2 (bone morphogenetic protein 2)
- SMAD4 (SMAD family member 4)
- IHH (Indian hedgehog signaling molecule)
- RUNX2 (RUNX family transcription factor 2)
- SMAD3 (SMAD family member 3)
- SMAD1 (SMAD family member 1)
- SOX9 (SRY-box transcription factor 9)
- APC (APC regulator of Wnt signaling pathway)
- GSK3B (glycogen synthase kinase 3 beta)
- FRZB (frizzled related protein)
- SMAD2 (SMAD family member 2)
- FGF2 (fibroblast growth factor 2)
- MMP13 (matrix metallopeptidase 13)

Study: PMC4581295
